Organism: Homo sapiens
Source: DoRothEA, low-confidence levels D and E
Confidence scale: A (highest, curated) to E (lowest, predicted from motifs or co-expression)

Confidence E, positive mode of regulation (127):
- ABHD18 (abhydrolase domain containing 18)
- ALG6 (ALG6 alpha-1,3-glucosyltransferase)
- ANAPC4 (anaphase promoting complex subunit 4)
- ANKAR (ankyrin and armadillo repeat containing)
- ATP9B (ATPase phospholipid transporting 9B)
- BRD10 (bromodomain containing 10)
- C11orf65 (chromosome 11 open reading frame 65)
- C15orf40 (chromosome 15 open reading frame 40)
- C2orf68 (chromosome 2 open reading frame 68)
- C4orf36 (chromosome 4 open reading frame 36)
- C5orf63 (chromosome 5 open reading frame 63)
- CATSPER2 (cation channel sperm associated 2)
- CCDC30 (coiled-coil domain containing 30)
- CCDC7 (coiled-coil domain containing 7)
- CDK13 (cyclin dependent kinase 13)
- CDRT4 (CMT1A duplicated region transcript 4)
- CEP43 (centrosomal protein 43)
- CEP78 (centrosomal protein 78)
- CEP83 (centrosomal protein 83)
- CHML (CHM like Rab escort protein)
- COG3 (component of oligomeric golgi complex 3)
- DCAF17 (DDB1 and CUL4 associated factor 17)
- DMAP1 (DNA methyltransferase 1 associated protein 1)
- ECD (ecdysoneless cell cycle regulator)
- EDRF1 (erythroid differentiation regulatory factor 1)
- EED (embryonic ectoderm development)
- EEF1AKMT2 (EEF1A lysine methyltransferase 2)
- EPM2AIP1 (EPM2A interacting protein 1)
- EXOSC8 (exosome component 8)
- FAM111A (FAM111 trypsin like peptidase A)
- FAM149B1 (family with sequence similarity 149 member B1)
- FANCL (FA complementation group L)
- FBXO22 (F-box protein 22)
- FPGT (fucose-1-phosphate guanylyltransferase)
- GPALPP1 (GPALPP motifs containing 1)
- GPATCH1 (G-patch domain containing 1)
- IFT74 (intraflagellar transport 74)
- IQCB1 (IQ motif containing B1)
- ITFG2 (integrin alpha FG-GAP repeat containing 2)
- KCTD13 (potassium channel tetramerization domain containing 13)
- KDM4C (lysine demethylase 4C)
- KHDC4 (KH domain containing 4, pre-mRNA splicing factor)
- KIF3A (kinesin family member 3A)
- KIN (Kin17 DNA and RNA binding protein)
- KMT5B (lysine methyltransferase 5B)
- LEKR1 (leucine, glutamate and lysine rich 1)
- LYRM7 (LYR motif containing 7)
- MCM9 (minichromosome maintenance 9 homologous recombination repair factor)
- METTL15 (methyltransferase 15, mitochondrial 12S rRNA N4-cytidine)
- METTL25 (methyltransferase like 25)
- MFSD8 (major facilitator superfamily domain containing 8)
- MIPOL1 (mirror-image polydactyly 1)
- MKS1 (MKS transition zone complex subunit 1)
- MON2 (MON2 regulator of endosome-to-Golgi trafficking)
- MTERF1 (mitochondrial transcription termination factor 1)
- MTHFSD (methenyltetrahydrofolate synthetase domain containing)
- N4BP2 (NEDD4 binding protein 2)
- NCBP1 (nuclear cap binding protein subunit 1)
- NCBP3 (nuclear cap binding subunit 3)
- NFYC (nuclear transcription factor Y subunit gamma)
- NRDE2 (NRDE-2, necessary for RNA interference, domain containing)
- ORC2 (origin recognition complex subunit 2)
- ORC4 (origin recognition complex subunit 4)
- PABIR1 (PP2A Aalpha (PPP2R1A) and B55A (PPP2R2A) interacting phosphatase regulator 1)
- PACRGL (parkin coregulated like)
- PCBD2 (pterin-4 alpha-carbinolamine dehydratase 2)
- PRPF38A (pre-mRNA processing factor 38A)
- PWWP2A (PWWP domain containing 2A)
- RBM12B (RNA binding motif protein 12B)
- RBM39 (RNA binding motif protein 39)
- RBM41 (RNA binding motif protein 41)
- RBM4B (RNA binding motif protein 4B)
- RCBTB2 (RCC1 and BTB domain containing protein 2)
- RFXAP (regulatory factor X associated protein)
- RPGRIP1L (RPGRIP1 like)
- RSRP1 (arginine and serine rich protein 1)
- RUFY2 (RUN and FYVE domain containing 2)
- SETD4 (SET domain containing 4)
- SFPQ (splicing factor proline and glutamine rich)
- SLC25A14 (solute carrier family 25 member 14)
- SLC71A3P (solute carrier family 71 member 3, pseudogene)
- SNAPC3 (small nuclear RNA activating complex polypeptide 3)
- SPICE1 (spindle and centriole associated protein 1)
- SRSF6 (serine and arginine rich splicing factor 6)
- TBC1D32 (TBC1 domain family member 32)
- TIGD1 (tigger transposable element derived 1)
- TMEM161B (transmembrane protein 161B)
- TMEM170A (transmembrane protein 170A)
- TMEM260 (transmembrane protein 260)
- TRDMT1 (tRNA aspartic acid methyltransferase 1)
- TRIM52 (tripartite motif containing 52)
- TRMT13 (tRNA methyltransferase 13)
- TSLIG3C (tRNA splicing ligase complex subunit 3C)
- TTC14 (tetratricopeptide repeat domain 14)
- TTC17 (tetratricopeptide repeat domain 17)
- TTC5 (tetratricopeptide repeat domain 5)
- WDR33 (WD repeat domain 33)
- ZBED5 (zinc finger BED-type containing 5)
- ZC3H8 (zinc finger CCCH-type containing 8)
- ZDHHC23 (zDHHC palmitoyltransferase 23)
- ZDHHC6 (zDHHC palmitoyltransferase 6)
- ZFC3H1 (zinc finger C3H1-type containing)
- ZFP62 (ZFP62 zinc finger protein)
- ZNF140 (zinc finger protein 140)
- ZNF169 (zinc finger protein 169)
- ZNF226 (zinc finger protein 226)
- ZNF26 (zinc finger protein 26)
- ZNF345 (zinc finger protein 345)
- ZNF484 (zinc finger protein 484)
- ZNF493 (zinc finger protein 493)
- ZNF518A (zinc finger protein 518A)
- ZNF527 (zinc finger protein 527)
- ZNF528 (zinc finger protein 528)
- ZNF586 (zinc finger protein 586)
- ZNF606 (zinc finger protein 606)
- ZNF662 (zinc finger protein 662)
- ZNF674 (zinc finger protein 674)
- ZNF678 (zinc finger protein 678)
- ZNF713 (zinc finger protein 713)
- ZNF774 (zinc finger protein 774)
- ZNF780B (zinc finger protein 780B)
- ZNF785 (zinc finger protein 785)
- ZNF789 (zinc finger protein 789)
- ZNF793 (zinc finger protein 793)
- ZNF839 (zinc finger protein 839)
- ZNF91 (zinc finger protein 91)
- ZRANB2 (zinc finger RANBP2-type containing 2)

Transcription factor: ZNF782 (zinc finger protein 782)
